Phenotype: Midline liver
Species: Homo sapiens
Database: Human Phenotype Ontology gene annotations
Description: Position of the liver across the middle of the body instead of being in its normal position to the right of the stomach.
Identifier: HP:0034188
Parent terms: is a Abnormal liver morphology

Genes with this phenotype in their diseases (3):
- ACVR2B (activin A receptor type 2B): heterotaxy, visceral, 4, autosomal (OMIM:613751, 2/3)
- CIROZ (ciliated left-right organizer protein containing ZP-N domains): visceral heterotaxy 14 (OMIM:621080, 4/17)
- FRYL (FRY like transcription coactivator): Pan-Chung-Bellen syndrome (OMIM:621049, 2/14)
